dilated cardiomyopathy 1HH
Homo sapiens, GenCC gene-disease validity submissions

Identifier: MONDO:0013479

Genes (1):
- BAG3 (BAG cochaperone 3): definitive (autosomal dominant, ClinGen) PMID:16936253 PMID:21353195; strong (autosomal dominant, Labcorp Genetics (formerly Invitae)) PMID:21353195 PMID:21898660; definitive (autosomal dominant, G2P) PMID:20884878 PMID:21353195; strong (autosomal dominant, PanelApp Australia) PMID:21353195 PMID:22734908
